Organism: Sus scrofa
Source: Gene Ontology annotations
Aspect: molecular function
Evidence codes: IBA biological aspect of ancestor; IEA electronic annotation

Genes annotated directly (2):
- CHAC2: enables, IEA
- CHAC1: enables, IEA; IBA

GO term: glutathione specific gamma-glutamylcyclotransferase activity
Catalysis of the reaction: glutathione = 5-oxoproline + L-cysteinylglycine.
Identifier: GO:0061928
Parent terms: is a amidine-lyase activity
